GO term: L-fucose mutarotase activity
Species: Escherichia coli K-12
Database: Gene Ontology annotations
Description: Catalysis of the reaction: alpha-L-fucose = beta-L-fucose.
Identifier: GO:0036373
Parent terms: is a racemase and epimerase activity, acting on carbohydrates and derivatives
Aspect: molecular function
Evidence codes: EXP inferred from experiment; IDA direct assay; IEA electronic annotation

Genes annotated directly (1):
- fucU (L-fucose mutarotase): enables, IDA PMID:15060078; EXP PMID:19524593; IEA
